Organism: Xenopus laevis
Source: Gene Ontology annotations
Aspect: molecular function
Evidence codes: IEA electronic annotation

Genes annotated directly: enables, IEA (9):
ndufs2.S, rnls.L, ndufs1.S, ndufs1.L, ndufs8.L, ndufs3.S, ndufs3.L, ndor1.L, ndufs2.L

Further genes annotated to more specific terms (17):
- aifm2.S (AIF family member 2 S homeolog)
- cryz.L (crystallin zeta L homeolog)
- cyb5r2.L (cytochrome b5 reductase 2 L homeolog)
- cyb5r2.S (cytochrome b5 reductase 2 S homeolog)
- cyb5r3.L (cytochrome b5 reductase 3 L homeolog)
- cyb5r3.S (cytochrome b5 reductase 3 S homeolog)
- cyb5r4.S (cytochrome b5 reductase 4 S homeolog)
- fmo5.2.L (flavin containing dimethylaniline monoxygenase 5 gene 2 L homeolog)
- fmo5.2.S (flavin containing dimethylaniline monoxygenase 5 gene 2 S homeolog)
- fmo5.L (flavin containing dimethylaniline monoxygenase 5 gene 1 L homeolog)
- ndufs7.L
- ndufs7.S
- ndufv1.L
- ndufv2.L
- nqo1.L (NAD(P)H dehydrogenase, quinone 1 L homeolog)
- por.L
- por.S

GO term: oxidoreductase activity, acting on NAD(P)H
Catalysis of an oxidation-reduction (redox) reaction in which NADH or NADPH acts as a hydrogen or electron donor and reduces a hydrogen or electron acceptor.
Identifier: GO:0016651
Parent terms: is a oxidoreductase activity
Child terms with annotated genes: NADH dehydrogenase activity (12); NADPH dehydrogenase activity (1); oxidoreductase activity, acting on NAD(P)H, heme protein as acceptor (8); oxidoreductase activity, acting on NAD(P)H, quinone or similar compound as acceptor (14); oxidoreductase activity, acting on NAD(P)H, oxygen as acceptor (3)
